Gene set: Respiratory chain complex I (incomplete intermediate), mitochondrial
Species: Homo sapiens
Database: Harmonizome dataset CORUM Protein Complexes
Link: http://mips.helmholtz-muenchen.de/genre/proj/corum/complexdetails.html?id=2948
Set type: protein complex
Association: protein-protein complex associations from curated complexes
Measurement: association by literature curation

Genes (11):
- NDUFA10 (NADH:ubiquinone oxidoreductase subunit A10)
- NDUFA9 (NADH:ubiquinone oxidoreductase subunit A9)
- NDUFB8 (NADH:ubiquinone oxidoreductase subunit B8)
- NDUFS1 (NADH:ubiquinone oxidoreductase core subunit S1)
- NDUFS2 (NADH:ubiquinone oxidoreductase core subunit S2)
- NDUFS4 (NADH:ubiquinone oxidoreductase subunit S4)
- NDUFS6 (NADH:ubiquinone oxidoreductase subunit S6)
- NDUFS7 (NADH:ubiquinone oxidoreductase core subunit S7)
- NDUFV1 (NADH:ubiquinone oxidoreductase core subunit V1)
- NDUFV2 (NADH:ubiquinone oxidoreductase core subunit V2)
- NDUFV3 (NADH:ubiquinone oxidoreductase subunit V3)
